Organism: Drosophila melanogaster
Source: Alliance of Genome Resources disease annotations
Evidence codes: IEA electronic annotation

Associated genes (1):
- Spg7 (Paraplegin): implicated, CEA (Spg7<del>) PMID:29467464 | implicated via orthology, IEA based on SPG7 (Hsa), Spg7 (Mmu)

Disease: hereditary spastic paraplegia 7
A hereditary spastic paraplegia that is characterized by slowly progressive onset, usually between 18-60 years of age, and generally more severe spasticity and has material basis in mutation in the SPG7 gene on chromosome 16q24.
Identifier: DOID:0110816
Synonyms: autosomal recessive spastic paraplegia 7; hereditary spastic paraplegia, paraplegin type; spastic paraplegia 7; spastic paraplegia type 7; SPG7
Parent terms: is a autosomal recessive disease; is a hereditary spastic paraplegia
